Organism: Homo sapiens
Source: Harmonizome dataset ChEA Transcription Factor Targets
Set type: transcription factor
Association: target gene-transcription factor associations from low-throughput or high-throughput transcription factor functional studies
Measurement: association by data aggregation

Genes (1065):
AARS1, AASDHPPT, ABHD11, ABHD14B, ABHD17B, ABRACL, ACADL, ACADSB, ACAT1, ACCS, ACKR3, ACOT1, ACP3, ACSS1, ACTN2, ACVR2B, ADAMTS5, ADAMTS6, ADAMTSL3, ADCK1, ADGRF1, ADHFE1, ADIG, ADIPOR2, AFTPH,
AGAP1, AGMO, AHSA2P, AIG1, AJUBA, AKAP10, ALDH18A1, ALDH3A2, ALDH3B1, ALDH9A1, ALDOC, ALPK1, AMIGO3, ANK3, ANKK1, ANKLE2, ANKRD10, ANKRD22, ANKZF1, AP1G1, APOBR, AQP9, ARF3, ARF6, ARG1,
ARHGAP11A, ARHGAP21, ARHGAP28, ARHGAP32, ARHGAP8, ARHGEF10L, ARHGEF16, ARHGEF19, ARHGEF38, ARHGEF5, ARID5A, ARIH1, ARL1, ARL5B, ARPC1B, ASAH1, ASPN, ASPNAT, ATAD2, ATF4, ATF6, ATG10, ATG16L1, ATG9A, ATMIN,
ATP2C1, ATP6V0A2, ATP6V1B2, ATP8B1, ATPSCKMT, ATRNL1, ATXN7L1, AUP1, B3GALT5, BANP, BARD1, BCL6, BCLAF1, BDH1, BIRC3, BMF, BOD1L1, BRME1, BRPF1, BSDC1, BTN2A2, C11orf24, C11orf52, C19orf25, C1orf116,
C1QA, C2CD3, C8orf48, C9orf152, C9orf85, CA13, CACFD1, CAD, CALM3, CALML3, CAMTA1, CAPRIN2, CAPSL, CARD6, CARD9, CASP12, CASP4, CASP8, CAST, CAV2, CBL, CBLC, CC2D1A, CCDC122, CCDC32,
CCDC59, CCDC74A, CCL2, CCM2, CCNB2, CCNL1, CCT5, CD14, CD2AP, CD72, CD9, CDC27, CDCP2, CDHR1, CDK5RAP1, CDK7, CDKN1A, CEACAM20, CEBPD, CEPT1, CFAP100, CHDH, CHEK2, CHKA, CIAO2A,
CISH, CITED4, CLASP2, CLCA2, CLCC1, CLDN12, CLDN7, CLDN8, CLIC4, CLK1, CLPTM1L, CLPX, CLTC, CMC1, CMTM5, CMTM6, CMTM8, CMYA5, CNDP2, CNGA4, CNOT4, CNOT6, CNP, CNST, COL16A1,
COL24A1, COMMD7, COMMD9, COQ8A, CORO2A, COX5A, COX6C, CP, CPNE8, CPSF2, CPSF4L, CPTP, CR1L, CRACR2B, CREB3, CREB5, CREBRF, CRIP2, CRIP3, CRLS1, CRPPA, CSF2RB, CSN1S1, CSN1S2AP, CSN1S2BP,
CSN2, CSN3, CSTF3, CTPS1, CTSC, CTSH, CUTA, CX3CL1, CYB561, CYB5B, CYP1B1, CYP2F1, CYP39A1, CYP4A11, CYP4F11, CZIB, DBP, DCAF1, DCAF12, DCAF4, DCLK1, DCP1A, DCPH1, DCPS, DDX20,
DDX39B, DDX51, DDX52, DENND6B, DEPTOR, DGKA, DHRS13, DHX35, DHX58, DMAC1, DNAAF3, DNAJC16, DNAJC2, DNAJC6, DOK4, DPF3, DPH3, DPM3, DPP6, DRAM2, DSG2, DTNA, DXO, EAF2, ECHDC3,
ECM2, EDN2, EEF1E1, EFS, EHD1, EHD4, EHHADH, EIF2AK2, EIF4E, EIF4EBP1, EIF5A, ELF3, ELOC, ELOVL1, ELOVL6, ELP5, EML1, EMP1, ENPP3, EPHA8, ERBIN, ERGIC1, ESF1, ESRP2, ETV6,
EXOC7, EXOSC6, EXPH5, EXTL1, FAF1, FAM114A1, FAM156A, FAM167B, FAM168A, FAM20A, FAM241A, FARSB, FAS, FASTK, FAT4, FBXL20, FBXO33, FCRLB, FEM1C, FERMT1, FES, FEZ2, FGFBP1, FITM2, FKBP11,
FLNB, FLT3LG, FLVCR1, FMO2, FN3K, FPGS, FRK, FUNDC2, FYB1, FZD7, GAB1, GABARAP, GALNT3, GARRE1, GBP2, GBP3, GBP5, GBP6, GBP7, GDF5, GDI2, GFOD2, GGCT, GGPS1, GLYCAM1,
GM2A, GMDS, GMPPB, GNA14, GOLGA7, GORASP2, GPM6B, GPR137, GPR155, GPR180, GPR55, GPRC5C, GPRIN3, GPX1, GRAMD1B, GRHL2, GRHL3, GRK1, GSDMC, GSTA3, GTF2A2, GTF2B, GTF2H4, GTF3C2, GULP1,
H4C16, H6PD, HDAC1, HDDC2, HEPHL1, HERC3, HEXIM1, HGD, HIBCH, HLA-A, HMGCLL1, HMGXB3, HMOX2, HNRNPC, HNRNPH1, HNRNPR, HOOK2, HOPX, HR, HSCB, HSD17B7, HSD3B7, HSPA13, HSPBP1, HTRA2,
IBA57, IBTK, ICA1, ID2, IER3, IFI35, IFNAR2, IFNLR1, IFT20, IFT43, IFT80, IGFALS, IGSF5, IGSF6, IGSF9, IKZF2, IKZF4, IKZF5, IL10RB, IL13RA2, IL15, IL15RA, IL17RB, IL17RE, IL18BP,
IL18R1, IL18RAP, IL33, IL34, IL36G, IL36R, IL6R, INO80C, INPP1, INPP4B, INTS11, INTS4, IPO11, IPO5, IPO8, IQCK, IRF1, IRF2, IRF9, IRGM, ISCA2, ITGA1, ITGB5, ITPKA, IVNS1ABP,
JKAMP, KATNB1, KBTBD13, KBTBD3, KCNIP3, KCNJ8, KCNK6, KDSR, KHSRP, KIAA1191, KLF6, KLF9, KLHDC7A, KLHL28, KLHL33, KLK3, KNTC1, KPNA1, KYAT1, L3HYPDH, LACC1, LALBA, LAMA4, LAMTOR2, LARGE2,
LARP1, LARP4, LBP, LCN2, LCP1, LDLRAD3, LGALS12, LGALS8, LIMS1, LIPK, LMBR1, LMNA, LMO4, LNPEP, LOC101928761, LPGAT1, LPO, LPP, LRCH3, LRRC49, LSM4, LTF, LYN, LYPLA2, LYZL4,
MAFF, MAP3K6, MAPK14, MAPK4, MAVS, MBD2, MBD5, MBNL2, MDFIC, MDGA2, MDM2, MED17, MED18, METTL1, METTL13, METTL22, MFGE8, MFSD12, MIA2, MIMS2, MIR145, MIRLET7B, MITD1, MLKL, MLXIP,
MLYCD, MOB3B, MOB3C, MOCS2, MON1A, MOS, MR1, MRPL22, MRPL30, MS4A6A, MSRB1, MSTO1, MTF2, MTFP1, MTMR10, MUC1, MUC15, MVB12B, MX2, MYADM, MYBL2, MYD88, MYL4, MYRF, N4BP2,
N4BP3, NAA30, NAGA, NAGK, NAIP, NAMPT, NARS2, NAV3, NBR1, NDUFAF5, NDUFS4, NDUFV1, NEK7, NEU2, NFIB, NFXL1, NGEF, NIPAL2, NISCH, NLRX1, NMI, NNT, NOC4L, NOD1, NOD2,
NOP53, NOS1AP, NPAS2, NPC2, NR4A2, NREP, NRP1, NRROS, NSD3, NSUN4, NUDT7, NUMB, NUP153, NUP88, NUPR1, NWD1, ODC1, OGN, OIT3, OLAH, OLFM4, OMD, OPLAH, OPRPN, OR10G2,
ORAI1, ORC3, ORC4, OSBPL1A, OSBPL7, OTOP1, OXNAD1, P2RX7, P3H2, PAFAH2, PALS1, PAN2, PANK3, PANX3, PAPOLA, PARP14, PARP16, PARP8, PBK, PCBP4, PCCB, PCDH1, PCDH12, PCF11, PCGF5,
PCTP, PDE9A, PDGFD, PDHA1, PDIK1L, PDSS1, PDZK1IP1, PELO, PER1, PER3, PERP, PEX16, PFKFB2, PGLYRP1, PHETA1, PHETA2, PHIP, PHLDA1, PHTF1, PHYHD1, PI4KB, PICALM, PIGR, PIK3C2A, PIK3C2G,
PIK3CB, PIK3R1, PILRB, PINK1, PINX1, PIP5K1A, PIPOX, PIR, PKN1, PLA2G2F, PLA2G4A, PLCB2, PLCL1, PLCXD2, PLEKHA6, PLEKHF2, PLEKHG6, PLEKHH3, PLEKHM1, PLEKHS1, PLET1, PLIN2, PLK2, PLPBP, PLSCR1,
PLSCR2, PLXNB1, PMM2, PMP22, PNPO, PNRC1, POC5, POGLUT3, POLD3, POLG, POLG2, POLI, POLR1G, POLR1H, POLR1HASP, POLR3A, POT1, PPARD, PPIL6, PPM1K, PPME1, PPP1R12C, PPP1R15B, PPP1R3B, PPP2R5B,
PRAG1, PRAMEF8, PRELID2, PRKAR2B, PRKCH, PRLR, PRMT1, PRMT6, PRODH, PROK1, PROM2, PRPF31, PRRC2C, PSMB10, PSMB8, PSMC2, PSMC6, PSMD3, PSMD4, PSME2, PTAFR, PTK2B, PTPN2, PTPN4, PTPRK,
PUM3, PYCARD, PYGB, PYM1, PZP, QNG1, R3HCC1L, RAB10, RAB25, RAB3IP, RAB5A, RAB5IF, RABGEF1, RACK1, RALBP1, RALY, RAP1B, RAPGEF2, RAPGEF3, RARS2, RASEF, RASGRP1, RASSF4, RASSF9, RBM25,
RBM27, RBM47, RBMS1, RCAN3, REEP5, REPIN1, RESF1, RETREG1, REXO2, REXO4, RGMB, RGP1, RGS14, RHBDF1, RHBDL2, RHOC, RIMOC1, RIOK2, RIPK1, RLIM, RMI2, RNASE1, RNASEL, RNF130, RNF141,
RNF31, RORC, RPAIN, RPL7L1, RPRD2, RPS3, RPTOR, RRAGA, RRN3, RRP15, RSBN1, RSRC2, RTN4, RWDD1, S100A8, S100PBP, SAA1, SACK1A, SAMHD1, SASH1, SAT1, SBNO2, SCARNA6, SCD, SCG5,
SDCBP2, SEC61G, SECTM1, SELENBP1, SELENOP, SEMA3C, SEMA3E, SEMA6A, SERPINA11, SERPINB5, SERPINB6, SERPINE1, SERTAD3, SERTAD4, SF3B6, SFT2D2, SFTPD, SGK2, SH2B2, SHB, SHISA4, SHMT1, SHQ1, SIPA1L2, SIPA1L3,
SKI, SLC15A2, SLC16A14, SLC1A4, SLC1A6, SLC22A1, SLC22A5, SLC25A10, SLC25A27, SLC25A29, SLC25A30, SLC25A35, SLC25A42, SLC27A1, SLC2A9, SLC30A2, SLC31A2, SLC35A3, SLC35E4, SLC37A1, SLC38A10, SLC38A7, SLC39A8, SLC41A2, SLC44A3,
SLC50A1, SLC5A1, SLC5A12, SLC5A5, SLC5A6, SLC66A2, SLC67A2, SLC6A18, SLC75A1, SLC7A11, SLC7A4, SLC9A4, SLCO2A1, SLCO4C1, SMAD5, SMC4, SMC6, SMPD2, SNAP23, SND1, SNF8, SNORA31, SNORD15A, SNORD15B, SNORD71,
SNORD95, SNORD96A, SNRNP27, SNRNP35, SNTB1, SNX3, SOCS1, SOCS2, SOCS3, SOD1, SPARC, SPEF2, SPINT1, SPPL2A, SPTLC2, SPTLC3, SPTY2D1, SRD5A3, ST3GAL3, ST3GAL4, ST6GALNAC1, ST6GALNAC3, STAC2, STAMBPL1, STAP2,
STARD3, STARD5, STAT1, STAT2, STAT3, STC1, STC2, STEAP4, STING1, STK11, STK24, STK40, STOX2, STRADA, STX16, STX18, STXBP3, STXBP6, SUGCT, SYNCRIP, SYNE4, SYPL1, SYT8, SYTL1, SYTL4,
TAB3, TACR3, TAF4B, TALDO1, TARS1, TATDN2, TBC1D13, TBC1D4, TBC1D5, TBC1D8, TBKBP1, TCAF2, TCEANC2, TCF3, TCN2, TEAD1, TEAD4, TEFM, TEX2, TFAP2C, TFAP4, TFPT, TGM1, THBD, THOC1,
TIAL1, TIMM44, TIPE3, TJP2, TKT, TLN1, TLR3, TLR4, TMBIM6, TMED5, TMEM109, TMEM120A, TMEM144, TMEM168, TMEM177, TMEM184A, TMEM186, TMEM204, TMEM220, TMEM248, TMEM268, TMEM37, TMEM59, TMOD3, TMPRSS13,
TMTC2, TNC, TNFAIP1, TNFRSF11A, TNFRSF19, TNFSF15, TNFSF8, TNIK, TNKS2, TNNC1, TOGARAM1, TPD52L1, TPP2, TPT1, TRABD, TRAF1, TRAF6, TRAIP, TRAM2, TRDMT1, TREX1, TRIB3, TRIM15, TRIM36, TRIM55,
TRIM6, TRIM72, TRIP10, TRIP11, TRNT1, TSC22D4, TSKU, TSPAN8, TSPYL1, TTC22, TTPA, TUBA1C, TUBA4A, TULP3, TXLNA, TXLNB, UAP1L1, UBASH3B, UBE2G2, UBP1, UBXN7, UCP3, UGDH, UPB1, UPK2,
UQCRC2, USB1, USP25, USP38, USP46, USP6NL, USPL1, VAMP4, VARS1, VGLL4, VPS13B, VPS26C, VPS53, VPS72, VSTM5, VTA1, VWA5A, VXN, WAC, WDR11, WDSUB1, WFDC2, WFDC3, WHR1, WIPF1,
WWOX, XDH, XK, YARS1, YARS2, YIPF7, ZBP1, ZBTB10, ZBTB34, ZBTB39, ZC3HC1, ZDHHC7, ZFP28, ZFP36L1, ZFP36L2, ZNF112, ZNF180, ZNF202, ZNF253, ZNF292, ZNF317, ZNF324, ZNF354A, ZNF366, ZNF395,
ZNF43, ZNF48, ZNF565, ZNF595, ZNF598, ZNF609, ZNF652, ZNF7, ZNF703, ZNF706, ZNF93, ZNG1A, ZSCAN10, ZSCAN18, ZYX

Gene list: STAT5A
signal transducer and activator of transcription 5A. The protein encoded by this gene is a member of the STAT family of transcription factors. In response to cytokines and growth factors, STAT family members are phosphorylated by the receptor associated kinases, and then form homo- or heterodimers that translocate to the cell nucleus where they act as transcription activators. This protein is activated by, and mediates the responses of many cell ligands, such as IL2, IL3, IL7 GM-CSF, erythropoietin, thrombopoietin, and different growth hormones. Activation of this protein in myeloma and lymphoma associated with a TEL/JAK2 gene fusion is independent of cell stimulus and has been shown to be essential for tumorigenesis. The mouse counterpart of this gene is found to induce the expression of BCL2L1/BCL-X(L), which suggests the antiapoptotic function of this gene in cells. Alternatively spliced transcript variants have been found for this gene. [provided by RefSeq, Dec 2013] (NCBI Entrez Gene Database, 6776)
Link: http://www.ncbi.nlm.nih.gov/gene/6776
